Organism: Homo sapiens
Source: DisGeNET, all sources
Class: Congenital Abnormality

Score 0.3 or more (1):
- DCHS1 (dachsous cadherin-related 1)

Score below 0.1, mostly text-mined (9):
- FLNA (filamin A)
- TGFBR1 (transforming growth factor beta receptor 1)
- TGFBR2 (transforming growth factor beta receptor 2)
- MIR126 (microRNA 126)
- MIR19A (microRNA 19a)
- MIR214 (microRNA 214)
- MIR221 (microRNA 221)
- MIR222 (microRNA 222)
- MIR26B (microRNA 26b)

Disease: Familial mitral valve prolapse
UMLS: C0340364
